Set: PMC9538974-JCB 202111137 TableS3.xlsx-AD16 EX527 Down Genes GO BP-Unnamed 63
Species: Homo sapiens
Database: Enrichr library Rummagene signatures
Study: PMC9538974
Set type: gene sets mined from supplementary tables of open-access papers
Resource: https://rummagene.com/

Labelled down (18):
ACAA2, ACSL5, ANGPT2, ASPN, CASP8, COL1A2, DEGS1, HDAC1, IBSP, JAGN1, JUNB, LOX, PBLD, PDCD4, PIK3R3, RHOB, TXNIP, ZNF703
